# negative regulation of myoblast fusion

Organism: Mus musculus
Source: Gene Ontology annotations
Aspect: biological process
Evidence codes: IMP mutant phenotype; NAS non-traceable author statement

Any process that stops, prevents or reduces the frequency, rate or extent of myoblast fusion.

Genes annotated directly (50):
- Rpl37a (ribosomal protein L37a): involved in, NAS PMID:26684695
- Il36g (interleukin 36G): acts upstream of or within, IMP PMID:23844157
- Rpl5 (ribosomal protein L5): involved in, NAS PMID:26684695
- Rpl35 (ribosomal protein L35): involved in, NAS PMID:26684695
- Rplp1 (ribosomal protein lateral stalk subunit P1): involved in, NAS PMID:26684695
- Rpl10a (ribosomal protein L10A): involved in, NAS PMID:26684695
- Cxcl10 (C-X-C motif chemokine ligand 10): acts upstream of or within, IMP PMID:23844157
- Rpl32 (ribosomal protein L32): involved in, NAS PMID:26684695
- Rpl24 (ribosomal protein L24): involved in, NAS PMID:26684695
- Rpl39 (ribosomal protein L39): involved in, NAS PMID:26684695
- Rplp0 (ribosomal protein lateral stalk subunit P0): involved in, NAS PMID:26684695
- Cflar (CASP8 and FADD-like apoptosis regulator): involved in, IMP (occurs in skeletal muscle tissue) PMID:21364645
- Rpl11 (ribosomal protein L11): involved in, NAS PMID:26684695
- Rpl4 (ribosomal protein L4): involved in, NAS PMID:26684695
- Rpl23a (ribosomal protein L23A): involved in, NAS PMID:26684695
- Rpl41 (ribosomal protein L41): involved in, NAS PMID:26684695
- Rpl19 (ribosomal protein L19): involved in, NAS PMID:26684695
- Rpl21 (ribosomal protein L21): involved in, NAS PMID:26684695
- Rpl27a (ribosomal protein L27A): involved in, NAS PMID:26684695
- Rpl18 (ribosomal protein L18): involved in, NAS PMID:26684695
- Rpl36a (ribosomal protein L36A): involved in, NAS PMID:26684695
- Rpl26 (ribosomal protein L26): involved in, NAS PMID:26684695
- Rpl30 (ribosomal protein L30): involved in, NAS PMID:26684695
- Rpl7a (ribosomal protein L7A): involved in, NAS PMID:26684695
- Rpl10 (ribosomal protein L10): involved in, NAS PMID:26684695
- Rpl36 (ribosomal protein L36): involved in, NAS PMID:26684695
- Rpl31 (ribosomal protein L31): involved in, NAS PMID:26684695
- Rpl8 (ribosomal protein L8): involved in, NAS PMID:26684695
- Rpl28 (ribosomal protein L28): involved in, NAS PMID:26684695
- Uba52 (ubiquitin A-52 residue ribosomal protein fusion product 1): involved in, NAS PMID:26684695
- Tmem182 (transmembrane protein 182): involved in, IMP PMID:34427057
- Rpl12 (ribosomal protein L12): involved in, NAS PMID:26684695
- Rpl6 (ribosomal protein L6): involved in, NAS PMID:26684695
- Rpl29 (ribosomal protein L29): involved in, NAS PMID:26684695
- Rpl23 (ribosomal protein L23): involved in, NAS PMID:26684695
- Rpl13a (ribosomal protein L13A): involved in, NAS PMID:26684695
- Rpl17 (ribosomal protein L17): involved in, NAS PMID:26684695
- Rpl34 (ribosomal protein L34): involved in, NAS PMID:26684695
- Rpl14 (ribosomal protein L14): involved in, NAS PMID:26684695
- Rpl27 (ribosomal protein L27): involved in, NAS PMID:26684695
- Rpl9 (ribosomal protein L9): involved in, NAS PMID:26684695
- Rplp2 (ribosomal protein lateral stalk subunit P2): involved in, NAS PMID:26684695
- Rpl37 (ribosomal protein L37): involved in, NAS PMID:26684695
- Rpl13 (ribosomal protein L13): involved in, NAS PMID:26684695
- Rpl15 (ribosomal protein L15): involved in, NAS PMID:26684695
- Rpl35a (ribosomal protein L35A): involved in, NAS PMID:26684695
- Rpl38 (ribosomal protein L38): involved in, NAS PMID:26684695
- Rpl18a (ribosomal protein L18A): involved in, NAS PMID:26684695
- Rpl7 (ribosomal protein L7): involved in, NAS PMID:26684695
- Rpl3l (ribosomal protein L3-like): involved in, NAS PMID:26684695

Complexes and other annotated entities (1):
- 60S cytosolic large ribosomal subunit, striated muscle variant: involved in, NAS PMID:26684695

Identifier: GO:1901740
Synonyms: down regulation of myoblast fusion; down-regulation of myoblast fusion; downregulation of myoblast fusion
Parent terms: is a negative regulation of syncytium formation by plasma membrane fusion; is a regulation of myoblast fusion
Regulates: negatively regulates myoblast fusion
